Organism: Saccharomyces cerevisiae
Source: YeastEnrichr library GO Cellular Component 2018
Set type: genes annotated to a Gene Ontology cellular component

Genes (71):
- AGE1 (GTPase-activating protein AGE1)
- ANY1 (Any1p)
- ARL1 (Arf family GTPase ARL1)
- ATG27 (Atg27p)
- ATX2 (Mn(2+) transporter ATX2)
- CDC50 (aminophospholipid translocase regulatory protein CDC50)
- CHS5 (Chs5p)
- CLC1 (clathrin light chain CLC1)
- COY1 (CCAAT displacement transcription factor COY1)
- CSH1 (mannosylinositol phosphorylceramide synthase catalytic subunit CSH1)
- DNF3 (aminophospholipid-translocating P4-type ATPase DNF3)
- DOP1 (Dop1p)
- DRS2 (aminophospholipid-translocating P4-type ATPase DRS2)
- EMP46 (Emp46p)
- EMP47 (Emp47p)
- FRQ1 (frequenin)
- GCS1 (GTPase-activating protein GCS1)
- GGA1 (ubiquitin-binding protein)
- GGA2 (phosphatidylinositol 4-phosphate-binding protein)
- GLO3 (ADP-ribosylation factor GTPase-activating protein)
- GOS1 (Gos1p)
- GOT1 (Got1p)
- GRH1 (Grh1p)
- GYP6 (GTPase-activating protein GYP6)
- KES1 (oxysterol-binding protein KES1)
- KEX1 (serine-type carboxypeptidase)
- KEX2 (kexin KEX2)
- LSB6 (1-phosphatidylinositol 4-kinase LSB6)
- LST8 (TOR complex subunit LST8)
- MNL2 (putative mannosidase MNL2)
- MNN10 (alpha-1,6-mannosyltransferase)
- MNN11 (alpha-1,6-mannosyltransferase)
- MON2 (Mon2p)
- NEO1 (aminophospholipid-translocating P4-type ATPase NEO1)
- NHX1 (bifunctional K:H/Na:H antiporter NHX1)
- PIK1 (1-phosphatidylinositol 4-kinase)
- PMR1 (Ca(2+)/Mn(2+)-transporting P-type ATPase PMR1)
- RGP1 (Rgp1p)
- RIC1 (Ric1p)
- RUD3 (Rud3p)
- SEC14 (phosphatidylinositol/phosphatidylcholine transfer protein SEC14)
- SEC18 (AAA family ATPase SEC18)
- SEC21 (coatomer subunit gamma)
- SEC22 (SNAP receptor SEC22)
- SEC7 (Arf family guanine nucleotide exchange factor SEC7)
- SED5 (t-SNARE syntaxin)
- SFT2 (Sft2p)
- SLY1 (syntaxin-binding protein)
- SMF2 (divalent metal ion transporter SMF2)
- SNC1 (SNAP receptor SNC1)
- SNC2 (SNAP receptor SNC2)
- STE13 (Ste13p)
- SUR1 (mannosylinositol phosphorylceramide synthase catalytic subunit SUR1)
- SYS1 (Sys1p)
- SYT1 (Arf family guanine nucleotide exchange factor SYT1)
- TLG1 (Tlg1p)
- TLG2 (t-SNARE syntaxin TLG2)
- TOR1 (phosphatidylinositol kinase-related protein kinase TOR1)
- TRS120 (TRAPPII-specific subunit TRS120)
- TRS130 (transport protein particle complex II subunit TRS130)
- TRS33 (Trs33p)
- TRS65 (Trs65p)
- UIP5 (Uip5p)
- USO1 (Uso1p)
- VPS45 (Vps45p)
- VPS74 (Vps74p)
- YND1 (apyrase)
- YNR048W (putative aminophospholipid translocase regulatory protein)
- YPT1 (Rab family GTPase YPT1)
- YPT11 (Rab family GTPase YPT11)
- YPT31 (Rab family GTPase YPT31)

Gene set: Golgi subcompartment (GO:0098791)
